Pathway: Circadian clock system
Species: Rattus norvegicus
Database: PANTHER Pathway, Enrichment Map gene sets
Identifier: P00015
Note: members projected from human orthologs

Genes (9):
Bmal1 Clock Cry1 Cry2 Csnk1d Csnk1e Per1 Per2 Per3
